# TG(22:4(7Z,10Z,13Z,16Z)/20:1(11Z)/22:6(4Z,7Z,10Z,13Z,16Z,19Z))

Organism: Homo sapiens
Source: Harmonizome dataset HMDB Metabolites of Enzymes
Set type: metabolite
Association: protein-metabolite associations by manual literature curation
Measurement: association by literature curation

Genes (34):
- APOB (apolipoprotein B)
- MOGAT3 (monoacylglycerol O-acyltransferase 3)
- CEL (carboxyl ester lipase)
- LIPC (lipase C, hepatic type)
- LIPE (lipase E, hormone sensitive type)
- SLC27A1 (solute carrier family 27 member 1)
- PNPLA4 (patatin like domain 4, phospholipase and triacylglycerol lipase)
- PNLIPRP1 (pancreatic lipase related protein 1)
- DGAT2 (diacylglycerol O-acyltransferase 2)
- CD36 (CD36 molecule (CD36 blood group))
- APOE (apolipoprotein E)
- CES1 (carboxylesterase 1)
- LPL (lipoprotein lipase)
- CETP (cholesteryl ester transfer protein)
- CPT1A (carnitine palmitoyltransferase 1A)
- MOGAT1 (monoacylglycerol O-acyltransferase 1)
- MOGAT2 (monoacylglycerol O-acyltransferase 2)
- DGAT1 (diacylglycerol O-acyltransferase 1)
- CPT1B (carnitine palmitoyltransferase 1B)
- APOA4 (apolipoprotein A4)
- LIPA (lipase A, lysosomal acid type)
- CPT2 (carnitine palmitoyltransferase 2)
- P4HB (prolyl 4-hydroxylase subunit beta)
- PLB1 (phospholipase B1)
- APOA5 (apolipoprotein A5)
- PNLIP (pancreatic lipase)
- MGLL (monoglyceride lipase)
- APOA1 (apolipoprotein A1)
- LIPF (lipase F, gastric type)
- LIPG (lipase G, endothelial type)
- PNPLA3 (patatin like domain 3, 1-acylglycerol-3-phosphate O-acyltransferase)
- PNLIPRP2 (pancreatic lipase related protein 2 (gene/pseudogene))
- MTTP (microsomal triglyceride transfer protein)
- APOC3 (apolipoprotein C3)

Link: http://www.hmdb.ca/metabolites/HMDB54746
